Hereditary pancreatitis
Homo sapiens, Enrichr library Rare Diseases AutoRIF Gene Lists

Set type: genes associated with a disease
Resource: https://amp.pharm.mssm.edu/geneshot/

Genes (72):
- ALOX5 (arachidonate 5-lipoxygenase)
- APC (APC regulator of Wnt signaling pathway)
- APOB (apolipoprotein B)
- APP (amyloid beta precursor protein)
- ATM (ATM serine/threonine kinase)
- BRAF (B-Raf proto-oncogene, serine/threonine kinase)
- BRCA1 (BRCA1 DNA repair associated)
- BRCA2 (BRCA2 DNA repair associated)
- C3 (complement C3)
- CA2 (carbonic anhydrase 2)
- CASP3 (caspase 3)
- CASR (calcium sensing receptor)
- CAST (calpastatin)
- CCK (cholecystokinin)
- CDKN2A (cyclin dependent kinase inhibitor 2A)
- CEL (carboxyl ester lipase)
- CFTR (CF transmembrane conductance regulator)
- CLDN2 (claudin 2)
- CPA1 (carboxypeptidase A1)
- CRB2 (crumbs cell polarity complex component 2)
- CRP (C-reactive protein)
- CTRC (chymotrypsin C)
- DDIT3 (DNA damage inducible transcript 3)
- EFS (embryonal Fyn-associated substrate)
- EGF (epidermal growth factor)
- EGFR (epidermal growth factor receptor)
- EPHX1 (epoxide hydrolase 1)
- FAP (fibroblast activation protein alpha)
- GP2 (glycoprotein 2)
- GPI (glucose-6-phosphate isomerase)
- GRAP2 (GRB2 related adaptor protein 2)
- GSTM1 (glutathione S-transferase mu 1)
- GSTM3 (glutathione S-transferase mu 3)
- GSTT1 (glutathione S-transferase theta 1)
- HBA1 (hemoglobin subunit alpha 1)
- HMGB2 (high mobility group box 2)
- HP (haptoglobin)
- HSPA5 (heat shock protein family A (Hsp70) member 5)
- IL10 (interleukin 10)
- KIT (KIT proto-oncogene, receptor tyrosine kinase)
- KRAS (KRas proto-oncogene, GTPase)
- KY (kyphoscoliosis peptidase)
- LOX (lysyl oxidase)
- MAL (mal, T cell differentiation protein (MAL blood group))
- MEN1 (menin 1)
- MGST1 (microsomal glutathione S-transferase 1)
- MORF4 (mortality factor 4 (pseudogene))
- OLAH (oleoyl-ACP hydrolase)
- PALB2 (partner and localizer of BRCA2)
- PALLD (palladin, cytoskeletal associated protein)
- PNLIP (pancreatic lipase)
- POLE (DNA polymerase epsilon, catalytic subunit)
- PPID (peptidylprolyl isomerase D)
- PRSS1 (serine protease 1)
- PRSS2 (serine protease 2)
- PRSS3P2 (PRSS3 pseudogene 2)
- PTGS2 (prostaglandin-endoperoxide synthase 2)
- RAC2 (Rac family small GTPase 2)
- REG1A (regenerating family member 1 alpha)
- REG3A (regenerating family member 3 alpha)
- SIRT2 (sirtuin 2)
- SPINK1 (serine peptidase inhibitor Kazal type 1)
- SPOCK3 (SPARC (osteonectin), cwcv and kazal like domains proteoglycan 3)
- STK11 (serine/threonine kinase 11)
- STRADA (STE20 related adaptor alpha)
- TG (thyroglobulin)
- TIGAR (TP53 induced glycolysis regulatory phosphatase)
- TNF (tumor necrosis factor)
- TP53 (tumor protein p53)
- TPST2 (tyrosylprotein sulfotransferase 2)
- XBP1 (X-box binding protein 1)
- XPNPEP3 (X-prolyl aminopeptidase 3)
